Organism: Mus musculus
Source: miEAA, miRBase Cluster precursor

microRNAs (2):
mmu-mir-7094-1 mmu-mir-7094-2

microRNA set: chr12 114469407 114513694
